Gene list: dsdna
Species: Homo sapiens
Database: Harmonizome dataset GeneRIF Biological Term Annotations
Set type: biological term
Association: gene-biological term associations from literature-supported statements describing functions of genes
Measurement: association by literature curation

Genes (28):
AIM2, APOBEC3A, ATRX, BRCA2, CENPS, CR1, ESR1, FANCM, FEN1, GMCL1, H2BC26, IFI16, IL1B, MAVS, NLRP3, POT1, RAD51, RAD52, SSBP1, STRA13, SUPV3L1, TERF1, TERF2, TOP2B, TRAF3,
TREX1, UNG, ZBP1
